abnormal thermal nociception
Rattus norvegicus, Rat Genome Database, Mammalian Phenotype annotations

abnormal capability to sense pain elicited by thermal stimulation

Identifier: MP:0002733
Synonyms: abnormal response to temperature
Parent terms: is a abnormal touch/nociception
Child terms with annotated genes: increased thermal nociceptive threshold (6); decreased thermal nociceptive threshold (1)

Genes whose perturbation gives this phenotype (1):
- Cplx1 (complexin 1): PMID:31875236

Further genes annotated to more specific terms (7):
- Prkar1b (protein kinase cAMP-dependent type I regulatory subunit beta)
- Fcgr1a (Fc gamma receptor 1A)
- Ano3 (anoctamin 3)
- Scn9a (sodium voltage-gated channel alpha subunit 9)
- Bace1 (beta-secretase 1)
- Mir500 (microRNA 500)
- Grm2 (glutamate metabotropic receptor 2)
